nephrotic syndrome, type 17
Homo sapiens, GenCC gene-disease validity submissions

Identifier: MONDO:0032580

Genes (1):
- NUP85 (nucleoporin 85): moderate (autosomal recessive, Ambry Genetics); strong (autosomal recessive, Labcorp Genetics (formerly Invitae)) PMID:30179222; strong (autosomal recessive, PanelApp Australia) PMID:30179222
